Relations of Homo sapiens TPGS1 in curated interaction databases, through Pathway Commons

TPGS1 interacts with AFDN (BioGRID) [PMID 34079125]; ANO4 (BioGRID) [PMID 33961781]; ANP32E (BioGRID) [PMID 33961781]; AURKAIP1 (IntAct/BioGRID) [PMID 29568061]; BTRC (BioGRID) [PMID 25900982]; CANX (IntAct/BioGRID) [PMID 29568061]; CENPA (BioGRID) [PMID 34079125]; CENPJ (IntAct/BioGRID) [PMID 26638075]; CEP128 (IntAct/BioGRID) [PMID 26638075]; CEP135 (IntAct/BioGRID) [PMID 26638075, 34079125]; CEP290 (IntAct/BioGRID) [PMID 26638075]; CNTROB (IntAct/BioGRID) [PMID 26638075]; COX4I1 (IntAct/BioGRID) [PMID 29568061]; CSTPP1 (BioGRID) [PMID 33961781]; CTSB (BioGRID) [PMID 34709727]; CYP2C9 (BioGRID) [PMID 34079125]; DHFR2 (BioGRID) [PMID 34079125]; DIRAS3 (BioGRID) [PMID 34079125]; DYRK2 (IntAct) [PMID 32707033]; EEA1 (IntAct/BioGRID) [PMID 29568061]; EIF3F (IntAct/BioGRID) [PMID 26186194, 28514442, 33961781]; EIF6 (BioGRID) [PMID 34079125]; FAM120C (BioGRID) [PMID 29395067]; FLOT1 (BioGRID) [PMID 34079125]; GMNN (BioGRID) [PMID 33961781].
TPGS1 interacts with GOLGA2 (IntAct/BioGRID) [PMID 29568061]; GSK3B (IntAct/BioGRID) [PMID 29568061]; HDAC1 (BioGRID) [PMID 34709266]; HNRNPL (BioGRID) [PMID 28611215]; IMPDH2 (BioGRID) [PMID 34079125]; KDM1A (BioGRID) [PMID 34709266]; KIAA0753 (IntAct/BioGRID) [PMID 26638075]; KRT18 (BioGRID) [PMID 34079125]; LRRC49 (IntAct/BioGRID) [PMID 28514442, 33961781]; LTN1 (BioGRID) [PMID 29540532]; MAGED2 (BioGRID) [PMID 23443559]; MFN2 (BioGRID) [PMID 32877691]; MIB1 (BioGRID) [PMID 31462741]; MKS1 (IntAct/BioGRID) [PMID 26638075]; MYO6 (IntAct/BioGRID) [PMID 29467281]; NACC2 (BioGRID) [PMID 33961781]; NDC80 (BioGRID) [PMID 34079125]; NEFM (BioGRID) [PMID 34079125]; NICN1 (IntAct/BioGRID) [PMID 28514442, 33961781]; NTRK1 (IntAct/BioGRID) [PMID 35384245]; NUP155 (BioGRID) [PMID 34079125]; PCM1 (IntAct/BioGRID) [PMID 26638075, 33961781, 34079125]; PHF21A (BioGRID) [PMID 34709266]; PIK3R2 (BioGRID) [PMID 33961781]; POLR1E (BioGRID) [PMID 34079125].
TPGS1 interacts with POLR2C (BioGRID) [PMID 34079125]; PPFIA1 (BioGRID) [PMID 33961781]; PPFIA3 (BioGRID) [PMID 33961781]; PPP1R14B (BioGRID) [PMID 36484700]; PPP2R5D (BioGRID) [PMID 33961781]; PRPF8 (BioGRID) [PMID 34079125]; PXN (BioGRID) [PMID 34079125]; RAB2A (BioGRID) [PMID 34079125]; RCOR1 (BioGRID) [PMID 34709266]; RET (BioGRID) [PMID 26638075, 33961781, 34079125]; RHOBTB1 (BioGRID) [PMID 31871319]; RHOBTB2 (BioGRID) [PMID 31871319]; RHOH (BioGRID) [PMID 31871319]; ROS1 (IntAct/BioGRID) [PMID 35384245]; SAMD12 (BioGRID) [PMID 33961781]; SANBR (BioGRID) [PMID 33961781]; SMG8 (IntAct/BioGRID) [PMID 28514442, 33961781]; SPICE1 (IntAct/BioGRID) [PMID 26638075]; SSX2IP (IntAct/BioGRID) [PMID 26638075]; STAT3 (IntAct/BioGRID) [PMID 35140242]; STIL (IntAct/BioGRID) [PMID 26638075, 34079125]; TACC1 (BioGRID) [PMID 33961781]; TBC1D19 (BioGRID) [PMID 33961781]; TFRC (BioGRID) [PMID 34709727]; TMED1 (BioGRID) [PMID 33961781].
TPGS1 interacts with TMED4 (BioGRID) [PMID 33961781]; TMOD1 (BioGRID) [PMID 34079125]; TPGS2 (BioGRID) [PMID 33961781]; TTLL1 (IntAct/BioGRID) [PMID 26186194, 28514442, 33961781]; TUSC2 (BioGRID) [PMID 33961781].
TPGS1 is in a complex with LRRC49 (IntAct) [PMID 14681455, 17499049, 34782749, 35357568]; NICN1 (IntAct) [PMID 14681455, 17499049, 34782749, 35357568]; TPGS2 (IntAct) [PMID 14681455, 17499049, 34782749, 35357568]; TTLL1 (IntAct) [PMID 14681455, 17499049, 34782749, 35357568].